Vesico-Ureteral Reflux
Homo sapiens, Enrichr library DisGeNET

Set type: genes associated with a disease
Resource: https://www.disgenet.org

Genes (107):
ACE ACE2 ACTG2 AFF4 AGT AGTR1 AGTR2 ANGPT2 ANKLE2 ANOS1 ARNT2 ASPM ASXL1 ATM ATRX C12orf57 CCBE1 CCL5 CCNQ CDC45 CDK5RAP2 CDK6 CDKN1C CEP135 CEP152
CEP63 CHD4 CHD7 CHRM3 CIT CPAP CXCL8 CXCR1 DSTYK EBF3 ELN EMX2 EYA1 FLNA FUZ GATA3 GFRA1 GJA1 GNB3 GREM1 H19 H19-ICR HDAC8 HOXA13 HOXD13
HPSE2 IGF2 ISL1 JAG1 KANSL1 KCNQ1 KCNQ1OT1 KIF14 KLK1 KMT2A KNL1 LRIG2 MAP3K7 MBTPS2 MCPH1 MFSD2A MLXIPL MNX1 NFIA NIPBL NSD1 PART1 PAX2 PGR-AS1 PHC1
PRKN PYCR2 RAD21 REN RERE RET ROBO2 SALL4 SASS6 SERPINA4 SETD5 SH2B1 SIX1 SLC33A1 SMC1A SMC3 SNRNP70 SOX17 STIL TAF13 TGFB1 TLR2 TNF TNXB TP63
UPK3A VANGL1 VEGFA VPS51 VUR VWA2 WDR62
